VASH1 (Homo sapiens): relations recorded in MSigDB transcription factor motif sets

VASH1 has its expression controlled by EGR2; GTF2A1; GTF2A2; HSF1; HSF2; LEF1; NRF1; SOX9.